protein autophosphorylation
Mus musculus, miEAA, miRPathDB GO Biological process mature

microRNAs (4):
mmu-miR-127-3p, mmu-miR-582-3p, mmu-miR-142a-5p, mmu-miR-33-5p
